Gene list: Mitochondrial pathway of apoptosis: antiapoptotic Bcl-2 family
Species: Homo sapiens
Database: Enrichr library BioPlanet 2019
Set type: genes taking part in a curated pathway
Resource: https://tripod.nih.gov/bioplanet/

Genes (23):
AVEN BAX BCL2L1 BCL2L10 BCL2L14 BCL2L2 CDK6 HAX1 MAPK1 MAPK10 MAPK11 MAPK12 MAPK13 MAPK14 MAPK15 MAPK3 MAPK4 MAPK6 MAPK7 MAPK8 MAPK9 MCL1 NR4A1
